# type II transforming growth factor beta receptor binding

Organism: Xenopus tropicalis
Source: Gene Ontology annotations
Aspect: molecular function
Evidence codes: IBA biological aspect of ancestor

Binding to a type II transforming growth factor beta receptor.

Genes annotated directly (1):
- tgfbr3 (transforming growth factor beta receptor III): enables, IBA

Identifier: GO:0005114
Synonyms: TGF-beta type II binding; transforming growth factor beta receptor type II binding; type II TGF-beta binding
Parent terms: is a transforming growth factor beta receptor binding
